# carboxylic acid transmembrane transport

Organism: Macaca mulatta
Source: Gene Ontology annotations
Aspect: biological process
Evidence codes: IBA biological aspect of ancestor; IEA electronic annotation

The process in which carboxylic acid is transported across a membrane.

Genes annotated directly (3):
- SLC16A14 (solute carrier family 16 member 14): involved in, IBA
- SLC16A4 (solute carrier family 16 member 4): involved in, IBA
- SLC16A9 (solute carrier family 16 member 9): involved in, IBA

Genes annotated directly: involved in, IEA (5):
SLC6A15, SLC16A1, ABCC1, SLC25A21, SLC26A7

Further genes annotated to more specific terms (107):
TTYH2, SLC25A22, SLC7A11, SLC25A2, SLC17A7, TTYH3, SLC1A3, CPT1B, SLC36A1, SLC25A12, MPC1, SFXN3, SLC35D1, SLC5A6, SLC38A10, SLC25A18, SLC3A2, SLC17A8, SLC1A6, LRP2, TMEM44, SLC38A1, LRRC8B, SLC36A2, SLC15A4,
SLC7A13, SLC13A2, SLC38A11, SLC7A4, SLC7A10, ABCD2, SLC7A8, SLC25A15, LRRC8D, SLC13A5, CTNS, SLC1A7, LRRC8E, MPC2, SLC17A6, SLC6A14, SLC6A7, SLC1A4, SLC6A20, SLC6A8, SLC35D2, MFSD12, SLC46A1, CPT2, SLC7A7,
SLC16A3, SLC25A45, CD36, SLC43A2, SLC7A3, SLC1A2, SLC22A2, SLC1A5, SLC25A38, SLC5A12, SLC17A5, SFXN1, SLC38A9, ABCD1, SLC5A8, SLC25A13, SLC13A3, LRRC8C, SLC7A9, SLC27A1, TSPO2, SLC25A10, SLC66A1, SLC38A8, SLC2A1,
SLC66A1L, TTYH1, ABCD4, SLC7A2, ABCD3, SLC36A3, SLC23A2, SLC3A1, SLC38A3, SLC7A6, SLC47A1, SLC16A7, CLN3, SLC16A8, SLC6A9, SLC7A1, SLC43A1, SLC1A1, SLC6A5, SLC25A20, MPC1L, SLC36A4, SLC7A5, SLC38A4, SLC25A29,
LRRC8A, SLC19A1, SLC16A12, SLC23A1, SLC25A1, ABCC5, SLC38A5

Identifier: GO:1905039
Parent terms: is a carboxylic acid transport; is a transmembrane transport
Child terms with annotated genes: uronic acid transmembrane transport (1); UDP-glucuronate transmembrane transport (2); aspartate transmembrane transport (16); creatine transmembrane transport (3); L-ascorbic acid transmembrane transport (2); pantothenate transmembrane transport (1); proline transmembrane transport (6); tricarboxylic acid transmembrane transport (1); lactate transmembrane transport (5); aldonate transmembrane transport (1); D-alanine transmembrane transport (1); D-serine transmembrane transport (1); succinate transmembrane transport (5); malate transmembrane transport (1); serine import across plasma membrane (1); folate transmembrane transport (4); serine import into mitochondrion (2); 5-aminolevulinic acid import across plasma membrane (1); pyruvate transmembrane transport (5); fatty acid transmembrane transport (11); oxaloacetate(2-) transmembrane transport (1); L-alpha-amino acid transmembrane transport (55); asparagine transmembrane transport (1); glycine import across plasma membrane (5); glycine import into mitochondrion (1); biotin import across plasma membrane (2); mitochondrial alpha-ketoglutarate transmembrane transport (1)
